# acromesomelic dysplasia, Grebe type

Organism: Mus musculus
Source: Rat Genome Database disease ontology annotations
Evidence codes: IAGP association of genotype and phenotype; ISO sequence orthology

An acromesomelic dysplasia that has material basis in homozygous or compound heterozygous mutation in the CDMP1 gene on chromosome 20q11.

Genes annotated directly (1):
- Gdf5 (growth differentiation factor 5): IAGP from MouseDO; ISO from CTD; ISO from OMIM; 4 more

Identifier: DOID:0080052
Synonyms: acromesomelic dysplasia 2A; AMD2A; AMDG; Brazilian achondrogenesis; chondrodysplasia, Grebe type; Grebe chondrodysplasia
Parent terms: is a autosomal recessive disease; is a acromesomelic dysplasia; is a Musculoskeletal Abnormalities
